Structure: lobula plate intrinsic neuron ChaLPinew1
Species: Drosophila melanogaster
Database: Alliance of Genome Resources curated wild-type expression
Description: A lobula plate intrinsic neuron that arborizes in lobula plate layers 1 and 2. It is a cholinergic neuron (Varija Raghu et al., 2011).
Identifier: FBbt:00110089
Synonyms: ChaLPinew1
Parent terms: is a lobula plate intrinsic neuron; is a adult cholinergic neuron

Genes expressed here (1):
- ChAT (Choline acetyltransferase): (adult stage, in situ reporter) PMID:21120933
